POU6F2 human tf ARCHS4 coexpression
Homo sapiens, Enrichr library ARCHS4 TFs Coexp

Set type: genes whose expression correlates most with the named gene across public RNA-seq samples
Resource: http://amp.pharm.mssm.edu/archs4

Genes (299):
ABC7-42404400C24.1 ABCA9 ABCB9 ABRAXAS1 AC002429.5 AC008072.1 AC008565.1 AC016712.1 AC156455.2 ACBD7 ACOXL ADAMTSL3 AKAIN1 AKAP9 AKR1B15 AL023806.1 ALG11 ANKRD20A19P ANKS1B AP006285.1 AP006285.2 AP1S3 AP3B2 AP4S1 ARFGEF3
ARX ASB3 ASB4 ASTN2 ATP6V1G1 BAZ2B BEX1 BEX3 C11orf91 C12orf60 C12orf76 C16orf95 C2orf81 C2orf92 C4orf36 CA5B CALM2 CAPS2 CATSPERB CCDC122 CCDC125 CCDC169 CCDC90B CD200 CDH8
CEP126 CETN3 CFAP69 CFAP92 CFAP97D1 CHGB CHRM5 CHRNA7 CLN5 CNTN4 CPE CRMP1 CROCCP3 CSRNP3 CSTPP1 CTC-281F24.3 CTD-2521M24.4 CTD-2542C24.2 CTD-2554C21.2 CYB5R5 CYP46A1 CYSTM1 DAAM1 DAND5 DCDC1
DDX25 DELEC1 DEUP1 DIP2C-AS1 DNAJC12 DZIP3 EFCAB12 EFCAB3 EFCAB6 ELAPOR1 EPPIN ERC2 FAM110B FAM161A FAM221A FAM228B FAM47E FAR2P2 FBXO15 FGF13 FOXL2NB FRK FRRS1L FSD1L FSIP2
FTO GABRB3 GADL1 GALR1 GCG GLB1L3 GLIPR1L2 GPR137C GRAMD4P3 GS1-393G12.13 GSG1 GSTO2 GTF2IP7 GYG2P1 HCAR1 HLA-L HTN1 HTN3 HYKK IGFL4 INO80C INTU IRX2 ISL1 IZUMO2
JAKMIP2 KANSL1L KCNE4 KCNG4 KCNJ5 KCNV1 KCTD19 KIAA1328 KIF6 KIR3DX1 KLF8 KSR2 L3MBTL1 LASP1NB LCLAT1 LHFPL5 LINC02210 LINC02898 LRRC74B LRRTM1 LRRTM4 LY6G5C MAGI2 MAS1 MCF2L2
MCOLN3 MEIS1 METTL6 MGAT4C MIA2 MIPOL1 MKRN9P MOB4 MORC4 MPLKIP MRLN MRPL42 MRPS17P1 MTFMT MTND4P30 NAA20 NDUFA5 NIM1K NOPCHAP1 NPAP1 NPFFR1 NRDE2 NREP NUGGC NXNL2
ODF2L OLA1P3 OPRM1 OR11A1 OR4A14P ORC4 PAFAH1B3 PAK3 PALS2 PAX6 PCBD2 PCDHA10 PCDHA4 PCDHA9 PCDHB11 PCSK2 PDCD6IPP2 PIGP PKD1L2 PLEKHA1 POTEC PRXL2C PTGR2 PTPRN2 RAD9B
RASEF REDIC1 REXO1L1P RGPD5 RNFT2 RP1-76C18.1 RP11-153M7.3 RP11-231P20.2 RP11-294O2.1 RP11-307A17.2 RP11-346I3.2 RP11-362F19.2 RP11-44D5.1 RP11-455G16.1 RP11-484L7.2 RP11-526A4.1 RP11-536C10.3 RP11-722G7.1 RP11-749H20.3 RP11-74M13.4 RP13-198D9.4 RP1L1 RP5-1000K24.2 RPAP2 SAMD5
SANBR SCG2 SCG3 SCG5 SELENOT SEPTIN7P2 SERTAD4BP SH2D6 SHISA9 SLC14A2 SLC22A25 SLC30A8 SLC7A14 SLFN12L SLITRK1 SNTG1 SPATA6L SPRYD4 SRGAP1 SRP14 SRRM3 SSR4 SSTR1 SSTR2 STK33
STMN1 STRC TCAF2 TEX9 TFAP2B THAP6 TM4SF4 TMC2 TMEM105 TMEM116 TMEM14A TMEM182 TMEM212 TMEM213 TMEM236 TPH2 TRAPPC2B TRAPPC3L TSLIG3C TTR TUBA1A UGT2A1 UNC80 VWC2 WDPCP
WHAMMP3 WTIP XKR4 XKR9 ZBTB8B ZC3H11D ZCWPW2 ZDHHC15 ZNF204P ZNF333 ZNF382 ZNF471 ZNF483 ZNF599 ZNF667 ZNF670-ZNF695 ZNF674 ZNF713 ZNF774 ZNF793 ZNF813 ZNF891 ZNF969P ZNF99
